Disease: Fanconi anemia complementation group A
Species: Homo sapiens
Database: GenCC gene-disease validity submissions
Identifier: MONDO:0009215

Genes (1):
- FANCA (FA complementation group A): definitive (autosomal recessive, Ambry Genetics); definitive (autosomal recessive, ClinGen) PMID:8896564 PMID:10431244; strong (autosomal recessive, Labcorp Genetics (formerly Invitae)) PMID:7581462 PMID:8896563; strong (autosomal recessive, Laboratory for Molecular Medicine); 4 more
